microRNA set: PRG3
Species: Homo sapiens
Database: miEAA, miRTarBase mature

microRNAs (1):
hsa-miR-335-5p
